GO term: GDP-mannose 3,5-epimerase activity
Species: Homo sapiens
Database: Gene Ontology annotations
Description: Catalysis of the reaction: GDP-mannose = GDP-L-galactose.
Identifier: GO:0047918
Parent terms: is a racemase and epimerase activity, acting on carbohydrates and derivatives
Aspect: molecular function
Evidence codes: IDA direct assay

Genes annotated directly (1):
- GFUS (GDP-L-fucose synthase): enables, IDA PMID:8910301
